interleukin-33 binding
Macaca mulatta, Gene Ontology annotations

Binding to interleukin-33.

Identifier: GO:0002113
Synonyms: IL-33 binding
Parent terms: is a cytokine binding
Aspect: molecular function
Evidence codes: IBA biological aspect of ancestor; IEA electronic annotation

Genes annotated directly (1):
- IL33R (interleukin 33 receptor): enables, IBA; IEA
